# YBX1 (Y-box binding protein 1)

Organism: Homo sapiens
Source: ChEA3 tissue library, retina
Content: genes co-expressed with the factor in samples of this tissue

Co-expressed genes (300):
NOLC1, HAUS6, SPRTN, HSPA14, CDC25A, OPA1, DLAT, PRPF4, GTPBP4, HLTF, CDC123, TAF5L, SELENOI, SRPK1, CACYBP, INTS13, TAF5, MAK16, SET, MCM4, FKBP4, EPRS1, BAZ1B, NUP153, PAQR3,
C3orf80, LRR1, VRK1, SFXN1, NCR3LG1, LYAR, TBC1D23, PRPF40A, NUP205, CYP27B1, RIOK1, URB2, RBM27, RAD23B, PDCD11, NUP133, SERBP1, SUPT16H, CCNE2, POLE3, WDR76, GGCT, ROCK2, GEMIN5, MCMBP,
INTS7, POLR2B, PUS7, NUP58, DNAAF2, DDN, BAZ1A, PLAC8L1, DDX46, YTHDF2, PRIM1, SASS6, FANCM, SNX18P7, UCHL3, ABT1, WDR43, CDK8, IPO7, SF3A3, NDUFAF4P1, ABCB10, WDHD1, RFC3, NT5C3A,
PPIL1, POLR3A, FEN1, EIF2S1, NUDT15, C4orf46, KIF5B, XTBD1, ASCL5, ACTL8, TRMT11, UNG, RP11-1H8.4, RHOQP1, INHBE, H2AZ1, SDE2, TAF1B, FOXD4, PHF19, PCGF6, CEBPZ, CCT3, COA6, AHCTF1,
DSCC1, OSTCP1, SUV39H2, F12, SUPV3L1, DTL, TBC1D4, QSOX2, PPAT, E2F3, TOPBP1, FBXO28, AHSA1, PLPPR5, TFAM, MSH2, RP11-9E13.4, SLC39A10, DNA2, UCHL5, NUCLEOLIN, RPL31P52, STRAP, GMNN, NIPA2,
LYPLA1, PRDM12, UBE2T, CHAC2, KPNA3, CCT2, TOE1, FAM43B, FKBP3, DBF4, UBR7, ABCE1, BMS1, NOP58, SUMO1, MTDH, LBR, DCK, CH17-270A2.2, SNW1, CARNMT1, FBXO45, TTC13, PPP1R15B, TMEM33,
NUPR2, ACTG1P20, DDX1, ILF2, TMEM183A, AFG2B, RP11-109L13.5, MTMR2, FARSB, IARS1, VKORC1L1, CCDC59, DPRXP2, ETV3L, EDEM3, PPP1CC, CAPRIN1, C9orf40, RANBP2, CBLIF, RFC4, PPP2CA, TNPO3, AMN, RIOX2,
RP11-119H12.4, DERA, AC005229.5, PFN1P3, NDUFAF2, NOP14, RP11-216L13.21, SLC45A3, ABCF1, SGPP1, NUFIP1, TSACC, MCM10, DYRK3, PARP1, CYP51A1, U91328.2, WRNIP1, YWHAG, XRCC5, TASOR2, EIF3A, GPD2, EIF3J, ERH,
NUDT5, HMGB3P4, MYCN, KDM1A, RP11-602M11.4, ZNF367, GPR19, KCNK5, LYSMD2, RPL7L1P2, GPR151, IFIT1P1, HAUS2, MRPL19, FSCN1P1, BICD2, OR13A1, NEMF, PPM1G, CLSPN, DUSP2, PRKDC, PTGFR, CPSF3, NBAS,
CWC27, ENAH, SYNCRIP, TPP2, HSP90AA1, CHD1L, RP11-831F12.4, EXO1, TGS1, PPIHP1, PDS5A, G3BP2, NEMP1, GPN3, ADGRF3, MARS2, C10orf88, RP11-390G14.1, DIS3, LRRC40, JPH1, HEATR1, H1-6, EXOC5, RP5-1065J22.4,
LRRC26, CSDE1, DHFRP2, PTGES3, XPO5, OCLM, RP11-1H8.1, UCK2, PIP5K1A, RP9, KLRG2, POP1, RP4-668E10.3, ZMYND19P1, ECPAS, SLC38A1, FMO10P, MTREX, RP11-493G17.4, RP1-62D2.4, WDR36, RP11-293G6__B.8, ZNF727, PFN1P6, FOXD4L1,
DFFBP1, UBQLN1, CTD-2007F2.1, RP11-577H5.1, ACLY, MARK2P15, USP1, RP11-613M10.8, CNN2P10, RP11-424E7.3, KLF4P1, TTF1, SMC3, DYNLT2, ZDHHC23, RALA, CCDC88C, H4C10P, RP11-365D9.1, PPP3CA, SMC2, YWHAQ, CTD-2108O9.4, ATAD3B, FAAHP1
